Phenotype: abnormal cytosolic ribosome small subunit assembly
Species: Schizosaccharomyces pombe
Database: PomBase single-locus phenotype annotations
Description: A cell phenotype observed in the vegetative growth phase of the life cycle in which assembly of the cytosolic ribosomal small subunit is abnormal.
Identifier: FYPO:0007069
Synonyms: abnormal ribosomal small subunit assembly during vegetative growth
Parent terms: is a abnormal ribosome biogenesis

Genes whose perturbation gives this phenotype (1):
- utp24 (rRNA endonuclease Utp24): utp24+ (wild_type, Knockdown, transcript expression level) PMID:29641590
